Organism: Homo sapiens
Source: Alliance of Genome Resources disease annotations
Evidence codes: IAGP association of genotype and phenotype; IEA electronic annotation

Associated genes (1):
- KARS1 (lysyl-tRNA synthetase 1): implicated, IAGP | implicated via orthology, IEA based on KRS1 (Sce)

Disease: Charcot-Marie-Tooth disease recessive intermediate B
A Charcot-Marie-Tooth disease intermediate type that has material basis in compound heterozygous mutation in the KARS gene on chromosome 16q23.
Identifier: DOID:0110204
Synonyms: autosomal recessive intermediate Charcot-Marie-Tooth disease type B; Charcot-Marie-Tooth neuropathy recessive intermediate B; CMTRIB; RI-CMTB
Parent terms: is a Charcot-Marie-Tooth disease intermediate type; is a autosomal recessive disease
